PMC3218933__F2
Homo sapiens, Harmonizome dataset PFOCR Pathway Figure Associations 2023

Cross-talk among embryonic signaling pathways and experimental inhibitors (Pathway Figure Optical Character Recognition, )

Study: PMC3218933
Link: https://pfocr.wikipathways.org/figures/PMC3218933__F2.html
Set type: pathway

Genes (20):
- FOXC1 (forkhead box C1)
- NOTCH3 (notch receptor 3)
- JAG2 (jagged canonical Notch ligand 2)
- DKK1 (dickkopf Wnt signaling pathway inhibitor 1)
- SMAD4 (SMAD family member 4)
- NOTCH2 (notch receptor 2)
- NOTCH4 (notch receptor 4)
- DKK3 (dickkopf Wnt signaling pathway inhibitor 3)
- GSK3B (glycogen synthase kinase 3 beta)
- PTEN (phosphatase and tensin homolog)
- IHH (Indian hedgehog signaling molecule)
- JAG1 (jagged canonical Notch ligand 1)
- SMAD2 (SMAD family member 2)
- NOTCH1 (notch receptor 1)
- SFRP1 (secreted frizzled related protein 1)
- GRB2 (growth factor receptor bound protein 2)
- SMAD3 (SMAD family member 3)
- HEY1 (hes related family bHLH transcription factor with YRPW motif 1)
- SMO (smoothened, frizzled class receptor)
- HES1 (hes family bHLH transcription factor 1)
